Organism: Homo sapiens
Source: CellMarker 2.0
Tissue: Blood
Condition: normal

Marker genes (2):
- CX3CR1 (C-X3-C motif chemokine receptor 1): experiment (PMID 34899693)
- PTPRC (protein tyrosine phosphatase receptor type C): experiment (PMID 34899693)

Cell type: Revertant memory CD8+ T(TEMRA) cell, Blood
Papers: Single-Cell Immunogenomic Approach Identified SARS-CoV-2 Protective Immune Signatures in Asymptomatic Direct Contacts of COVID-19 Cases. Frontiers in immunology 2021 (PMID 34899693)
